bursitis
Homo sapiens, Rat Genome Database disease ontology annotations

A connective tissue disease that is characterized by the inflammation of bursae, small, fluid-filled sacs that cushion the bones, tendons and muscles near your joints.

Identifier: DOID:2965
Synonyms: adhesive capsulitis; capsulitis
Parent terms: is a connective tissue disease
Evidence codes: IAGP association of genotype and phenotype

Genes annotated directly (2):
- MEFV (MEFV innate immunity regulator, pyrin): IAGP from ClinVar PMID:22995991
- TNXB (tenascin XB): IAGP from ClinVar PMID:24088041; IAGP from ClinVar PMID:25741868
